early erythroid, bone marrow
Homo sapiens, Human Reference Atlas ASCT+B tables

Located in: Bone marrow
Organ: bone marrow
References: https://doi.org/10.1371/journal.pone.0162209

Gene markers (8):
APOC1, KCNH2, MYC, CD36, KLF1, PRSS57, GATA1, EPCAM

Protein markers (6):
CD235alo, CD36+, CD71+, CD45lo, CD117+, CD105+
